Organism: Bos taurus
Source: Gene Ontology annotations
Aspect: biological process
Evidence codes: IEA electronic annotation; ISS sequence or structural similarity

Genes annotated directly (2):
- RILPL1 (Rab interacting lysosomal protein like 1): involved in, IEA; ISS
- RILPL2 (Rab interacting lysosomal protein like 2): involved in, IEA; ISS

GO term: protein transport from ciliary membrane to plasma membrane
The directed movement of protein from ciliary membrane to plasma membrane.
Identifier: GO:1903445
Parent terms: is a protein transport within lipid bilayer; is a establishment of protein localization to plasma membrane; is a protein localization to plasma membrane
